Organism: Homo sapiens
Source: Harmonizome dataset GO Biological Process Annotations 2025
Set type: biological process
Association: gene-biological process associations from curated gene annotations
Measurement: association by literature curation

Genes (52):
TP53, GLYR1, APOBEC2, TET3, KAT2B, KAT8, WBP2, USP25, TRMT112, SPI1, CTCFL, EGR1, SGF29, PADI2, OGG1, HEMK2, SMARCB1, VPS72, KMT2A, MACROH2A1, TET2, KDM1B, NOC2L, ATAD2B, AICDA,
TET1, APOBEC1, SMARCD1, RBBP5, SPHK2, PRMT3, KAT7, FAM47E-STBD1, ATAD2, BRD7, WDR5, APOBEC3A_B, APOBEC3C, MYOCD, ASH2L, RBM14-RBM4, APOBEC3F, GDNF, SMARCA4, APEX1, MEN1, ARID1B, SIRT7, EP300, DPY30,
PHF2, ARID1A

Gene set: transcription initiation-coupled chromatin remodeling
Link: http://amigo.geneontology.org/amigo/term/GO:0045815
